Gene list: 18698033-tableS1-CASP3
Species: Homo sapiens
Database: Harmonizome dataset GeneSigDB Published Gene Signatures
Study: PMID:18698033
Link: http://genesigdb.org/genesigdb/signaturedetail.jsp?signatureId=18698033-tableS1-CASP3
Set type: PubMedID
Association: gene-PubMedID associations by PubMedID of publication reporting gene signature
Measurement: association by data aggregation

Genes (10):
ANAPC10 ARL2 CASP3 CHMP2B DPF2 JUP PI4K2A SARS1 USP11 ZNF184
